Organism: Bos taurus
Source: Gene Ontology annotations
Aspect: biological process
Evidence codes: IEA electronic annotation

Genes annotated directly (2):
- KDR (kinase insert domain receptor): involved in, IEA
- F2RL1 (F2R like trypsin receptor 1): involved in, IEA

Further genes annotated to more specific terms (7):
- CREB3 (cAMP responsive element binding protein 3)
- CXCL8 (C-X-C motif chemokine ligand 8)
- IL16 (interleukin 16)
- PGF (placental growth factor)
- SCG2 (secretogranin II)
- VEGFA (vascular endothelial growth factor A)
- VEGFB (vascular endothelial growth factor B)

GO term: positive regulation of positive chemotaxis
Any process that activates or increases the frequency, rate or extent of the directed movement of a motile cell or organism towards a higher concentration in a concentration gradient of a specific chemical.
Identifier: GO:0050927
Synonyms: up regulation of positive chemotaxis; up-regulation of positive chemotaxis; upregulation of positive chemotaxis
Parent terms: is a positive regulation of chemotaxis; is a regulation of positive chemotaxis
Regulates: positively regulates positive chemotaxis
Child terms with annotated genes: induction of positive chemotaxis (7)
